# SLC10A4

Organism: Homo sapiens
Source: miEAA, NPInter mature

microRNAs (23):
- hsa-miR-140-3p
- hsa-miR-92b-3p
- hsa-miR-379-3p
- hsa-miR-655-3p
- hsa-miR-590-3p
- hsa-miR-92a-1-5p
- hsa-miR-411-3p
- hsa-miR-649
- hsa-miR-2115-3p
- hsa-miR-1206
- hsa-miR-361-3p
- hsa-miR-4302
- hsa-miR-128-3p
- hsa-miR-569
- hsa-miR-1272
- hsa-miR-383-5p
- hsa-miR-148a-3p
- hsa-miR-302c-3p
- hsa-miR-219a-2-3p
- hsa-miR-25-3p
- hsa-miR-3163
- hsa-miR-199a-3p
- hsa-miR-199b-3p
